# GO0060711 labyrinthine layer development

Organism: Homo sapiens
Source: miEAA, miRWalk GO mature

microRNAs (17):
- hsa-miR-484
- hsa-miR-204-5p
- hsa-miR-181a-5p
- hsa-miR-424-5p
- hsa-miR-335-5p
- hsa-miR-181c-5p
- hsa-miR-17-5p
- hsa-miR-93-3p
- hsa-miR-181d-5p
- hsa-miR-9-5p
- hsa-miR-34a-5p
- hsa-miR-101-3p
- hsa-miR-30c-5p
- hsa-miR-497-5p
- hsa-miR-128-3p
- hsa-miR-296-3p
- hsa-miR-181b-5p
